# negative regulation of DNA recombination

Organism: Macaca mulatta
Source: Gene Ontology annotations
Aspect: biological process
Evidence codes: IBA biological aspect of ancestor; IEA electronic annotation

Any process that stops, prevents, or reduces the frequency, rate or extent of DNA recombination.

Genes annotated directly (1):
- RTEL1 (regulator of telomere elongation helicase 1): involved in, IBA; IEA

Genes annotated directly: involved in, IEA (4):
- MSH3 (mutS homolog 3)
- BLM (BLM RecQ like helicase)
- MSH2 (mutS homolog 2)
- MSH6 (mutS homolog 6)

Genes annotated directly: involved in, IBA (10):
H1-10, H1-8, H1-3, H1-2, H1-1, H1-5, H1-6, H1-4, H1-7, H1-0

Further genes annotated to more specific terms (27):
MAGEF1 LOC114678803 KMT5A C1QBP TP53BP1 KLHL15 MAD2L2 FANCB KAT5 PARPBP RADX ABL1 SENP3 FIRRM PLK1 SHLD1 UBQLN4 SMCHD1 HELB CGAS PARP3 POLQ FBH1 RIF1 TERF2
FIGNL1 TERF2IP

Identifier: GO:0045910
Synonyms: down regulation of DNA recombination; down-regulation of DNA recombination; downregulation of DNA recombination
Parent terms: is a regulation of DNA recombination; is a negative regulation of DNA metabolic process
Regulates: negatively regulates DNA recombination
Child terms with annotated genes: negative regulation of isotype switching (1); negative regulation of mitotic recombination (1); negative regulation of DNA recombination at telomere (2); negative regulation of double-strand break repair via homologous recombination (24)
